Gene set: Afro-textured hair
Species: Homo sapiens
Database: Enrichr library DisGeNET
Set type: genes associated with a disease
Resource: https://www.disgenet.org

Genes (17):
- PADI3 (peptidyl arginine deiminase 3)
- EFNB1 (ephrin B1)
- SKIC2 (SKI2 subunit of superkiller complex)
- KRT71 (keratin 71)
- HRAS (HRas proto-oncogene, GTPase)
- GAN (gigaxonin)
- DSP (desmoplakin)
- SKIC3 (SKI3 subunit of superkiller complex)
- TGM3 (transglutaminase 3)
- DSC2 (desmocollin 2)
- LPAR6 (lysophosphatidic acid receptor 6)
- KRT25 (keratin 25)
- KANK2 (KN motif and ankyrin repeat domains 2)
- LIPH (lipase H)
- JUP (junction plakoglobin)
- KRT74 (keratin 74)
- ATP7A (ATPase copper transporting alpha)
